Organism: Mus musculus
Source: miEAA, GO Annotations indirect mature

microRNAs (25):
mmu-let-7b-5p, mmu-miR-1199-5p, mmu-miR-126a-5p, mmu-miR-149-5p, mmu-miR-17-5p, mmu-miR-181a-5p, mmu-miR-223-3p, mmu-miR-26a-5p, mmu-miR-297a-5p, mmu-miR-301b-3p, mmu-miR-3058-5p, mmu-miR-3064-3p, mmu-miR-30a-5p, mmu-miR-30b-5p, mmu-miR-30c-5p, mmu-miR-30d-5p, mmu-miR-30e-5p, mmu-miR-324-3p, mmu-miR-384-5p, mmu-miR-541-5p, mmu-miR-574-5p, mmu-miR-665-3p, mmu-miR-693-5p, mmu-miR-712-5p, mmu-miR-7b-5p

microRNA set: Atg1/ULK1 kinase complex (GO:1990316)
